Organism: Homo sapiens
Source: KEA3, PhosD.All library
Content: substrates predicted by PhosD

Predicted substrates (26):
- RAD18 (RAD18 E3 ubiquitin protein ligase)
- RPA2 (replication protein A2)
- MCM2 (minichromosome maintenance complex component 2)
- MCM5 (minichromosome maintenance complex component 5)
- HDGF (heparin binding growth factor)
- USP5 (ubiquitin specific peptidase 5)
- NSD2 (nuclear receptor binding SET domain protein 2)
- TRIM8 (tripartite motif containing 8)
- PCGF6 (polycomb group ring finger 6)
- SHPRH (SNF2 histone linker PHD RING helicase)
- RPA3 (replication protein A3)
- ING5 (inhibitor of growth family member 5)
- AIRE (autoimmune regulator)
- POLK (DNA polymerase kappa)
- HLTF (helicase like transcription factor)
- SPRTN (SprT-like N-terminal domain)
- RPA1 (replication protein A1)
- MCM4 (minichromosome maintenance complex component 4)
- KMT2A (lysine methyltransferase 2A)
- DZIP3 (DAZ interacting zinc finger protein 3)
- BRCA1 (BRCA1 DNA repair associated)
- KMT2B (lysine methyltransferase 2B)
- MCM7 (minichromosome maintenance complex component 7)
- WRNIP1 (WRN helicase interacting protein 1)
- MCM6 (minichromosome maintenance complex component 6)
- TRIM23 (tripartite motif containing 23)

Kinase: CDC7 (cell division cycle 7)
